# positive regulation of skeletal muscle tissue regeneration

Organism: Gallus gallus
Source: Gene Ontology annotations
Aspect: biological process
Evidence codes: IEA electronic annotation

Any process that activates or increase the rate of skeletal muscle regeneration.

Genes annotated directly (3):
- MAPK3 (mitogen-activated protein kinase 3): involved in, IEA
- IGF1 (insulin like growth factor 1): involved in, IEA
- CD36 (CD36 molecule): involved in, IEA

Further genes annotated to more specific terms (1):
- CAPN3 (calpain 3)

Identifier: GO:0043415
Synonyms: up regulation of skeletal muscle regeneration; up-regulation of skeletal muscle regeneration; upregulation of skeletal muscle regeneration
Parent terms: is a regulation of skeletal muscle tissue regeneration; is a positive regulation of developmental growth
Regulates: positively regulates skeletal muscle tissue regeneration
Child terms with annotated genes: positive regulation of satellite cell activation involved in skeletal muscle regeneration (1)
